ATXN1 (Homo sapiens): relations recorded in curated interaction databases

ATXN1 interacts with ABTB1 (IntAct) [PMID 32814053]; ACACA (IntAct/BioGRID/HPRD) [PMID 16713569]; ACOT7 (IntAct/BioGRID/HPRD) [PMID 16713569]; ADAM15 (IntAct/BioGRID) [PMID 32296183]; ADCY6 (IntAct/BioGRID/HPRD) [PMID 16713569]; ADD3 (IntAct/BioGRID) [PMID 23275563]; AHDC1 (IntAct/BioGRID) [PMID 16713569, 32814053]; AK2 (IntAct) [PMID 32814053]; AKT1 (IntAct/HPRD) [PMID 12757707, 32814053]; ALG2 (IntAct) [PMID 32814053]; ANKHD1 (IntAct/BioGRID/HPRD) [PMID 16713569, 32814053]; ANP32A (IntAct/BioGRID/HPRD) [PMID 9353121, 32814053]; ANXA8 (IntAct) [PMID 32814053]; AP1G1 (IntAct) [PMID 32814053]; AP2B1 (IntAct) [PMID 32814053]; APBB1 (IntAct/BioGRID/HPRD) [PMID 16713569]; APP (IntAct) [PMID 32814053]; AR (IntAct/BioGRID) [PMID 33640491]; ARFGAP1 (IntAct) [PMID 32814053]; ARG1 (IntAct/BioGRID) [PMID 25959826]; ARHGAP32 (BioGRID/HPRD) [PMID 16713569]; ARID5A (IntAct/BioGRID/HPRD) [PMID 16713569, 23275563, 32814053]; ARL16 (IntAct) [PMID 32814053]; ASB13 (IntAct) [PMID 32814053]; ASB3 (IntAct) [PMID 32814053].
ATXN1 interacts with ASB9 (IntAct) [PMID 32814053]; ASIC4 (IntAct) [PMID 32814053]; ASNS (IntAct/BioGRID) [PMID 23275563]; ASXL2 (BioGRID) [PMID 16713569]; ATF3 (IntAct) [PMID 32814053]; ATF5 (IntAct/BioGRID) [PMID 23275563]; ATG10 (IntAct) [PMID 32814053]; ATP1A3 (IntAct/BioGRID/HPRD) [PMID 16713569]; ATP5F1B (IntAct) [PMID 32814053]; ATP5F1D (IntAct) [PMID 32814053]; ATP5PB (IntAct) [PMID 32814053]; ATP6V0D1 (IntAct/BioGRID/HPRD) [PMID 16713569, 32814053]; ATP6V1B1 (IntAct) [PMID 32814053]; ATXN1L (BioGRID) [PMID 16121196, 16713569]; ATXN2 (IntAct/BioGRID/HPRD) [PMID 16713569, 32814053]; ATXN2L (IntAct/BioGRID/HPRD) [PMID 16713569]; BAALC (IntAct/BioGRID) [PMID 23275563]; BAG2 (IntAct/BioGRID) [PMID 25959826, 32814053]; BAIAP2 (IntAct) [PMID 32814053]; BASP1 (IntAct/BioGRID) [PMID 23275563]; BATF2 (IntAct/BioGRID/HPRD) [PMID 16713569]; BCL2L11 (HPRD) [PMID 16713569]; BECN1 (IntAct) [PMID 32814053]; BEND2 (IntAct/BioGRID/HPRD) [PMID 16713569]; BHLHE40 (IntAct/BioGRID) [PMID 32296183].
ATXN1 interacts with BICRAL (IntAct/BioGRID) [PMID 32296183]; BLTP3B (IntAct/BioGRID) [PMID 23275563]; BRD1 (BioGRID) [PMID 31753913]; BRD10 (IntAct/BioGRID/HPRD) [PMID 16713569]; BTG3 (IntAct/BioGRID/HPRD) [PMID 16713569]; BUB3 (IntAct/BioGRID) [PMID 25959826, 32814053]; C10orf55 (IntAct/BioGRID) [PMID 32296183]; C1orf94 (IntAct/BioGRID/HPRD) [PMID 16713569, 25416956, 32296183, 32814053]; C20orf141 (IntAct) [PMID 32814053]; C2orf49 (IntAct) [PMID 32814053]; C6orf141 (IntAct) [PMID 32814053]; CACFD1 (HPRD) [PMID 16713569]; CAMK1 (IntAct/BioGRID) [PMID 32296183, 32814053]; CAMK2B (IntAct/BioGRID) [PMID 23275563]; CBL (IntAct) [PMID 32814053]; CBLC (IntAct) [PMID 32814053]; CCDC136 (IntAct/BioGRID) [PMID 16713569]; CCNB1IP1 (IntAct) [PMID 32814053]; CCNK (IntAct/BioGRID) [PMID 16713569, 32814053]; CCT5 (IntAct) [PMID 32814053]; CCT6A (IntAct) [PMID 32814053]; CDC16 (IntAct/BioGRID) [PMID 25959826]; CDC23 (IntAct) [PMID 32814053]; CDC26 (IntAct) [PMID 32814053]; CDIP1 (IntAct/BioGRID) [PMID 23275563].
ATXN1 interacts with CDK1 (IntAct/BioGRID) [PMID 25959826]; CDK11B (IntAct/BioGRID) [PMID 25959826]; CDK2 (IntAct/BioGRID) [PMID 25959826]; CDK6 (IntAct/BioGRID/HPRD) [PMID 16713569]; CDRT15P3 (IntAct/BioGRID) [PMID 23275563]; CENPV (IntAct) [PMID 32814053]; CEP162 (IntAct) [PMID 32814053]; CEP70 (IntAct) [PMID 32814053]; CFL1 (IntAct/BioGRID/HPRD) [PMID 16713569, 32814053]; CHORDC1 (IntAct/BioGRID) [PMID 25959826]; CHRNA7 (IntAct/BioGRID) [PMID 23275563]; CIC (IntAct/DIP/BioGRID/HPRD) [PMID 16713569, 18337722, 25959826, 28514442, 29844126, 33961781]; CIRBP (IntAct/BioGRID/HPRD) [PMID 16713569, 32814053]; CISH (IntAct) [PMID 32814053]; CLASRP (IntAct/BioGRID/HPRD) [PMID 16713569, 28514442, 33961781]; CLCN2 (IntAct/BioGRID) [PMID 23275563]; CLEC4F (IntAct/BioGRID/HPRD) [PMID 16713569]; COIL (IntAct/BioGRID/HPRD) [PMID 12757932, 16713569, 18439907, 32814053]; COX4I1 (IntAct) [PMID 32814053]; CPSF7 (IntAct/BioGRID/HPRD) [PMID 16713569, 32814053]; CREM (IntAct/BioGRID) [PMID 23275563]; CRIP2 (IntAct/BioGRID) [PMID 23275563]; CRK (IntAct/BioGRID/HPRD) [PMID 16713569, 23275563, 32814053]; CRLF3 (IntAct) [PMID 32814053]; CRX (IntAct/BioGRID) [PMID 32296183].
ATXN1 interacts with CRY2 (IntAct/BioGRID) [PMID 23275563]; CRYBA2 (IntAct) [PMID 32814053]; CST3 (IntAct/BioGRID/HPRD) [PMID 16713569]; CTBP2 (IntAct) [PMID 32814053]; CTDSP2 (HPRD) [PMID 16713569]; CUL4A (IntAct) [PMID 32814053]; CUTC (IntAct/BioGRID) [PMID 32296183]; DALRD3 (IntAct) [PMID 32814053]; DAZ2 (IntAct/BioGRID) [PMID 32296183]; DAZAP2 (IntAct/BioGRID/HPRD) [PMID 16713569]; DCAF4 (IntAct) [PMID 32814053]; DCAF7 (IntAct/BioGRID) [PMID 25959826]; DCTN3 (IntAct/BioGRID/HPRD) [PMID 16713569, 32814053]; DDI2 (IntAct) [PMID 32814053]; DHRSX (IntAct/BioGRID) [PMID 23275563]; DHX37 (IntAct/BioGRID) [PMID 23275563]; DIXDC1 (IntAct/BioGRID) [PMID 23275563]; DLX3 (IntAct) [PMID 32814053]; DMPK (IntAct/BioGRID/HPRD) [PMID 16713569, 32814053]; DNAJA3 (IntAct/BioGRID/HPRD) [PMID 16713569, 32814053]; DNAJB4 (IntAct) [PMID 32814053]; DNAJB6 (IntAct/BioGRID) [PMID 25959826]; DOCK5 (IntAct/BioGRID) [PMID 23275563]; DUSP11 (BioGRID) [PMID 29852174]; DUSP13A (BioGRID) [PMID 29852174].
ATXN1 interacts with DUSP13B (BioGRID) [PMID 29852174]; DUSP18 (BioGRID) [PMID 29852174]; DUSP2 (BioGRID) [PMID 29852174]; DUSP4 (BioGRID) [PMID 29852174]; DUSP6 (BioGRID) [PMID 29852174]; DZIP3 (IntAct/BioGRID) [PMID 16713569, 24326307, 32814053]; EDRF1 (IntAct) [PMID 32814053]; EFEMP2 (IntAct/BioGRID/HPRD) [PMID 16713569, 32814053]; EHMT1 (IntAct/BioGRID) [PMID 23275563]; EIF1AY (IntAct/BioGRID/HPRD) [PMID 16713569, 32814053]; EIF1B (IntAct/BioGRID) [PMID 23275563]; EIF2S2 (IntAct) [PMID 32814053]; EIF3F (IntAct/BioGRID) [PMID 23275563, 32814053]; EIF4A2 (IntAct) [PMID 32814053]; EIF4E2 (IntAct/BioGRID) [PMID 25959826]; EIF4ENIF1 (IntAct/BioGRID) [PMID 16713569, 32814053]; ELAVL1 (IntAct/BioGRID) [PMID 25959826, 32814053]; ELF2 (IntAct/BioGRID) [PMID 35140242]; ELF4 (IntAct/BioGRID) [PMID 35140242]; ELK3 (IntAct/BioGRID) [PMID 35140242]; ELL2 (IntAct) [PMID 32814053]; ELP5 (IntAct/BioGRID/HPRD) [PMID 16713569, 32814053]; EMC7 (IntAct/BioGRID) [PMID 25959826]; EML3 (IntAct/BioGRID) [PMID 32296183]; EN1 (IntAct/BioGRID) [PMID 35140242].
ATXN1 interacts with ENKUR (IntAct) [PMID 32814053]; ENTPD6 (IntAct/BioGRID/HPRD) [PMID 16713569]; EPM2A (BioGRID) [PMID 29852174]; EPN2 (IntAct/BioGRID) [PMID 32296183]; ERCC8 (IntAct) [PMID 32814053]; ERG (IntAct/BioGRID) [PMID 35140242]; ESRP1 (IntAct/BioGRID) [PMID 25416956, 32296183, 32814053]; ESRRA (IntAct/BioGRID) [PMID 23275563]; ETV4 (IntAct/BioGRID) [PMID 23275563]; EXTL3 (IntAct/BioGRID) [PMID 32296183]; FAM153B (IntAct/BioGRID) [PMID 32296183]; FAM168A (IntAct/BioGRID) [PMID 32296183]; FAM193B (BioGRID/HPRD) [PMID 16713569]; FAR1 (IntAct/BioGRID) [PMID 23275563]; FARSB (IntAct) [PMID 32814053]; FAT4 (IntAct/BioGRID/HPRD) [PMID 16713569]; FDPS (IntAct/BioGRID/HPRD) [PMID 16713569, 32814053]; FEV (IntAct/BioGRID) [PMID 35140242]; FEZ2 (IntAct) [PMID 32814053]; FHL2 (IntAct/BioGRID/HPRD) [PMID 16713569]; FKBP2 (IntAct) [PMID 32814053]; FNDC9 (IntAct/BioGRID) [PMID 32296183]; FOSL1 (IntAct/BioGRID) [PMID 23275563]; FOXL1 (IntAct/BioGRID) [PMID 35140242]; FOXN4 (IntAct/BioGRID) [PMID 32296183].
ATXN1 interacts with FTL (IntAct) [PMID 32814053]; FUBP3 (IntAct/BioGRID) [PMID 23275563]; FYN (IntAct/BioGRID/HPRD) [PMID 16713569, 32814053]; GABPB1 (IntAct) [PMID 32814053]; GALNT10 (IntAct) [PMID 32814053]; GAPDH (BioGRID/HPRD) [PMID 8872471]; GATA2 (IntAct/BioGRID) [PMID 35140242]; GATAD1 (IntAct/BioGRID) [PMID 23275563]; GCA (IntAct/BioGRID/HPRD) [PMID 16713569, 32814053]; GCFC2 (IntAct/BioGRID/HPRD) [PMID 16713569]; GFI1 (BIND) [PMID 16122429]; GGA2 (IntAct/BioGRID) [PMID 23275563]; GMEB2 (IntAct/BioGRID/HPRD) [PMID 16713569, 32296183]; GORASP2 (IntAct) [PMID 32814053]; GPATCH8 (IntAct/BioGRID/HPRD) [PMID 16713569]; GSPT1 (IntAct/BioGRID/HPRD) [PMID 16713569, 25959826]; H2AP (IntAct/BioGRID) [PMID 23275563]; H2BC9 (IntAct) [PMID 32814053]; H3C1 (IntAct/BioGRID) [PMID 23275563]; H3C10 (IntAct/BioGRID) [PMID 23275563]; H3C11 (IntAct/BioGRID) [PMID 23275563]; H3C12 (IntAct/BioGRID) [PMID 23275563]; H3C2 (IntAct/BioGRID) [PMID 23275563]; H3C3 (IntAct/BioGRID) [PMID 23275563]; H3C4 (IntAct/BioGRID) [PMID 23275563].
ATXN1 interacts with H3C6 (IntAct/BioGRID) [PMID 23275563]; H3C7 (IntAct/BioGRID) [PMID 23275563]; H3C8 (IntAct/BioGRID) [PMID 23275563]; HAX1 (HPRD) [PMID 16713569]; HDAC3 (IntAct/BioGRID) [PMID 25959826]; HDAC4 (BioGRID) [PMID 17646162]; HEY2 (IntAct/BioGRID) [PMID 23275563]; HEYL (IntAct/BioGRID) [PMID 23275563]; HIVEP1 (IntAct/BioGRID/HPRD) [PMID 16713569, 23414517, 32296183]; HNF1B (IntAct/BioGRID) [PMID 35140242]; HNF4A (IntAct/BioGRID) [PMID 35140242]; HNRNPH1 (BioGRID) [PMID 26760575]; HNRNPL (BioGRID) [PMID 28611215]; HNRNPLL (IntAct/BioGRID) [PMID 23275563, 32814053]; HOTAIR (BioGRID) [PMID 24326307]; HOXC4 (IntAct) [PMID 32814053]; HPCAL1 (IntAct/BioGRID/HPRD) [PMID 16713569, 32814053]; HSFX1 (IntAct/BioGRID/HPRD) [PMID 16713569, 32814053]; HSFX2 (IntAct/BioGRID/HPRD) [PMID 16713569, 32814053]; HSFY1 (IntAct/BioGRID) [PMID 32296183]; HSFY2 (IntAct/BioGRID) [PMID 32296183]; HSPA1A (IntAct/BioGRID/HPRD) [PMID 16713569, 25959826, 32814053]; HSPA1B (IntAct/BioGRID/HPRD) [PMID 16713569, 25959826]; HSPA4 (BioGRID) [PMID 17127076]; HSPA5 (IntAct/BioGRID) [PMID 25959826].
ATXN1 interacts with HSPA7 (BioGRID) [PMID 16713569, 25959826]; HSPA8 (IntAct/BioGRID) [PMID 17127076, 25959826, 32814053]; HSPB1 (IntAct/BioGRID) [PMID 25959826]; HTATIP2 (HPRD) [PMID 16713569]; IFI35 (IntAct) [PMID 32814053]; IFT20 (IntAct) [PMID 32814053]; IGF2R (IntAct/BioGRID) [PMID 23275563]; IKZF1 (HPRD) [PMID 16713569]; IL34 (IntAct/BioGRID/HPRD) [PMID 16713569]; ILVBL (IntAct/BioGRID) [PMID 23275563]; IMMT (IntAct/BioGRID) [PMID 23275563]; IMPA1 (IntAct) [PMID 32814053]; IPO8 (IntAct/BioGRID/HPRD) [PMID 16713569]; IQSEC1 (IntAct) [PMID 32814053]; IRF4 (IntAct/BioGRID) [PMID 35140242]; IRF9 (HPRD) [PMID 16713569]; IST1 (IntAct/BioGRID/HPRD) [PMID 16713569, 32296183, 32814053]; ITGB1BP1 (IntAct) [PMID 32814053]; ITGB4 (IntAct/BioGRID/HPRD) [PMID 16713569]; KAT5 (IntAct/HPRD) [PMID 17110330, 32814053]; KAT6A (IntAct/BioGRID/HPRD) [PMID 16713569]; KBTBD4 (IntAct) [PMID 32814053]; KCNAB2 (IntAct/BioGRID/HPRD) [PMID 16713569]; KCTD15 (IntAct/BioGRID) [PMID 23275563, 32814053]; KDM1A (IntAct/BioGRID) [PMID 25959826].
ATXN1 interacts with KIAA1549L (IntAct/BioGRID) [PMID 16713569]; KIF22 (IntAct/BioGRID) [PMID 23275563]; KLF11 (IntAct/BioGRID/HPRD) [PMID 16713569]; KLF12 (IntAct/BioGRID) [PMID 35140242]; KLF3 (IntAct/BioGRID) [PMID 32814053, 35140242]; KLF5 (IntAct/BioGRID) [PMID 32814053, 35140242]; KLF8 (IntAct/BioGRID) [PMID 35140242]; KLHL12 (IntAct/BioGRID/HPRD) [PMID 16713569, 32814053]; KLHL17 (IntAct) [PMID 32814053]; KLHL20 (IntAct) [PMID 32814053]; KLHL36 (IntAct) [PMID 32814053]; KLHL8 (IntAct/BioGRID/HPRD) [PMID 16713569]; KMT2B (IntAct/BioGRID/HPRD) [PMID 16713569]; KRTAP12-4 (IntAct/BioGRID) [PMID 32296183]; KRTAP13-3 (IntAct/BioGRID) [PMID 32296183]; KRTAP19-1 (IntAct) [PMID 32814053]; KRTAP8-1 (IntAct) [PMID 32814053]; KRTAP9-2 (IntAct) [PMID 32814053]; L3MBTL3 (IntAct) [PMID 32814053]; LASP1 (IntAct/BioGRID) [PMID 23275563, 32296183, 32814053]; LCA5L (IntAct) [PMID 32814053]; LDB1 (IntAct/BioGRID/HPRD) [PMID 16713569]; LDHAL6B (IntAct) [PMID 32814053]; LGALS9C (IntAct) [PMID 32814053]; LHX2 (IntAct/BioGRID) [PMID 35140242].
ATXN1 interacts with LHX3 (IntAct/BioGRID) [PMID 35140242]; LHX4 (IntAct/BioGRID) [PMID 35140242]; LHX6 (IntAct) [PMID 32814053]; LINC00518 (IntAct) [PMID 32814053]; LITAF (IntAct/BioGRID) [PMID 23275563]; LNX1 (IntAct) [PMID 32814053]; LNX2 (IntAct) [PMID 32814053]; LOXL1 (IntAct/BioGRID) [PMID 23275563]; LPAR2 (IntAct/BioGRID) [PMID 23275563]; LRSAM1 (IntAct/BioGRID/HPRD) [PMID 16713569, 32814053]; MAGEB18 (IntAct/BioGRID) [PMID 23275563]; MAGEB2 (IntAct/BioGRID) [PMID 23275563]; MAGEB6 (IntAct/BioGRID) [PMID 23275563]; MATN2 (IntAct/BioGRID/HPRD) [PMID 16713569]; MBNL1 (IntAct/BioGRID) [PMID 25959826, 32814053]; MBP (IntAct/BioGRID/HPRD) [PMID 16713569]; MED15 (IntAct/BioGRID/HPRD) [PMID 16713569, 32814053]; MED27 (IntAct/BioGRID) [PMID 25959826]; METTL17 (IntAct/BioGRID/HPRD) [PMID 16713569, 32814053]; METTL27 (IntAct/BioGRID) [PMID 32296183, 32814053]; MGARP (IntAct) [PMID 32814053]; MID2 (HPRD) [PMID 16713569]; MKNK1 (IntAct) [PMID 32814053]; MLF1 (IntAct/BioGRID) [PMID 25959826]; MLF2 (IntAct/BioGRID) [PMID 25959826].
ATXN1 interacts with MLST8 (IntAct/BioGRID) [PMID 23275563]; MOCS3 (IntAct) [PMID 32814053]; MPND (IntAct) [PMID 32814053]; MRFAP1 (IntAct) [PMID 32814053]; MRFAP1L1 (IntAct) [PMID 32814053]; MRTFA (IntAct) [PMID 32814053]; MSMO1 (IntAct/BioGRID/HPRD) [PMID 16713569]; MSX2 (IntAct/BioGRID) [PMID 23275563]; MTERF4 (IntAct/BioGRID/HPRD) [PMID 16713569]; MYB (IntAct/BioGRID) [PMID 35140242]; MYEF2 (BioGRID) [PMID 17646162]; MYO18A (IntAct/BioGRID) [PMID 16713569, 32814053]; MYOM2 (IntAct/BioGRID) [PMID 25959826]; NAMPT (HPRD) [PMID 16713569]; NARS1 (IntAct/BioGRID/HPRD) [PMID 16713569, 32814053]; NCAM1 (IntAct/BioGRID) [PMID 23275563]; NCOR1 (IntAct/BioGRID/HPRD) [PMID 16713569]; NCOR2 (IntAct/BioGRID) [PMID 16121196, 21475249]; NEBL (IntAct) [PMID 32814053]; NEK8 (IntAct) [PMID 32814053]; NFIA (IntAct/BioGRID) [PMID 35140242]; NFIB (IntAct/BioGRID) [PMID 35140242]; NFIC (IntAct/BioGRID) [PMID 35140242]; NFIX (IntAct/BioGRID) [PMID 35140242]; NFX1 (IntAct) [PMID 32814053].
ATXN1 interacts with NFYA (IntAct/BioGRID) [PMID 32296183]; NHSL2 (IntAct/BioGRID) [PMID 32296183]; NID1 (IntAct/BioGRID) [PMID 25959826]; NLGN3 (IntAct/BioGRID) [PMID 21653829]; NLK (IntAct/BioGRID/HPRD) [PMID 16713569, 32814053]; NME4 (IntAct) [PMID 32814053]; NME5 (IntAct) [PMID 32814053]; NPHP3 (IntAct/BioGRID) [PMID 23275563]; NR4A1 (IntAct/BioGRID/HPRD) [PMID 16713569]; NSDHL (IntAct) [PMID 32814053]; NUDT21 (IntAct/BioGRID/HPRD) [PMID 16713569, 32814053]; NUMBL (IntAct/BioGRID/HPRD) [PMID 16713569]; NUP43 (IntAct) [PMID 32814053]; NUTM2B (BioGRID) [PMID 16713569]; NVL (IntAct) [PMID 32814053]; OAZ1 (IntAct/BioGRID/HPRD) [PMID 16713569]; OBSCN (IntAct/BioGRID) [PMID 25959826]; OGDH (IntAct) [PMID 32814053]; OLFM4 (HPRD) [PMID 16713569]; OPCML (IntAct/BioGRID) [PMID 23275563]; OTUB1 (IntAct) [PMID 32814053]; OTUD7B (IntAct) [PMID 32814053]; OTX2 (IntAct/BioGRID/HPRD) [PMID 16713569, 23275563, 32814053]; PACS1 (IntAct) [PMID 32814053]; PANX2 (IntAct/BioGRID) [PMID 32296183].
ATXN1 interacts with PAX2 (IntAct/BioGRID) [PMID 35140242]; PAX6 (IntAct/BioGRID) [PMID 35140242]; PAX7 (IntAct/BioGRID) [PMID 35140242]; PAX8 (IntAct/BioGRID) [PMID 35140242]; PAX9 (IntAct/BioGRID) [PMID 35140242]; PCDHGC3 (IntAct) [PMID 32814053]; PCMT1 (IntAct/BioGRID) [PMID 25959826, 32814053]; PCMTD2 (IntAct) [PMID 32814053]; PDLIM5 (IntAct) [PMID 32814053]; PDZK1IP1 (IntAct) [PMID 32814053]; PEPD (IntAct/BioGRID/HPRD) [PMID 16713569, 32814053]; PES1 (IntAct) [PMID 32814053]; PHPT1 (IntAct/BioGRID/HPRD) [PMID 16713569, 32814053]; PIAS1 (IntAct/BioGRID) [PMID 23275563, 32814053]; PICALM (IntAct/BioGRID) [PMID 32296183]; PIK3CA (IntAct) [PMID 32814053]; PIM2 (IntAct/BioGRID/HPRD) [PMID 16713569, 32814053]; PIWIL1 (IntAct) [PMID 32814053]; PLA2G10 (IntAct/BioGRID) [PMID 32296183]; PLEKHA5 (IntAct) [PMID 16713569]; PLEKHB1 (IntAct/BioGRID) [PMID 23275563]; PLEKHG7 (IntAct) [PMID 32814053]; PLEKHN1 (IntAct/BioGRID) [PMID 32296183, 32814053]; PLRG1 (IntAct) [PMID 32814053]; PML (BioGRID) [PMID 24882209].
ATXN1 interacts with POGZ (IntAct/BioGRID) [PMID 32296183]; POLR1H (IntAct) [PMID 32814053]; POM121 (IntAct/BioGRID/HPRD) [PMID 16713569, 32814053]; POM121C (BioGRID/HPRD) [PMID 16713569]; POMP (IntAct/BioGRID) [PMID 23414517]; PPAT (IntAct/BioGRID) [PMID 23275563]; PPP1R21 (IntAct) [PMID 32814053]; PPP2R1A (IntAct/BioGRID) [PMID 25959826]; PPP6R2 (IntAct/BioGRID) [PMID 16713569]; PQBP1 (IntAct/BioGRID/HPRD) [PMID 12062018, 32814053]; PRDM1 (IntAct/BioGRID/HPRD) [PMID 16713569]; PRDX4 (IntAct/BioGRID) [PMID 25959826, 32814053]; PRKACA (IntAct) [PMID 32814053]; PRKN (IntAct) [PMID 32814053]; PROKR1 (HPRD) [PMID 16713569]; PRPF8 (IntAct) [PMID 32814053]; PRR20A (BioGRID) [PMID 25416956, 32296183]; PRR20B (BioGRID) [PMID 25416956, 32296183]; PRR20C (IntAct/BioGRID) [PMID 25416956, 32296183]; PRR20D (IntAct/BioGRID) [PMID 25416956, 32296183]; PRR20E (BioGRID) [PMID 25416956, 32296183]; PRRC2A (IntAct/BioGRID/HPRD) [PMID 16713569]; PRRC2B (IntAct/BioGRID/HPRD) [PMID 16713569, 32814053]; PSMA1 (IntAct) [PMID 32814053]; PSMA4 (IntAct/BioGRID) [PMID 25959826, 32814053].
ATXN1 interacts with PSMB1 (IntAct/BioGRID) [PMID 25959826]; PSMB4 (IntAct) [PMID 32814053]; PSMB8 (IntAct) [PMID 32814053]; PSMC3 (IntAct/BioGRID/HPRD) [PMID 16713569, 32814053]; PSPH (IntAct/BioGRID) [PMID 23275563]; PTGDS (IntAct/BioGRID/HPRD) [PMID 16713569, 32814053]; PTPN1 (IntAct/BioGRID) [PMID 25959826]; PUM1 (IntAct/BioGRID/HPRD) [PMID 16713569]; PYCR3 (BioGRID) [PMID 25959826]; QKI (IntAct/BioGRID) [PMID 23275563]; QRICH1 (BioGRID/HPRD) [PMID 16713569]; R3HDM1 (IntAct/BioGRID) [PMID 16713569, 32814053]; R3HDM2 (IntAct/BioGRID/HPRD) [PMID 16713569]; RAD18 (IntAct) [PMID 32814053]; RAD23A (IntAct) [PMID 32814053]; RAD54B (IntAct) [PMID 32814053]; RAD54L2 (IntAct/BioGRID) [PMID 16713569]; RAI2 (IntAct/BioGRID) [PMID 23275563]; RAPGEF1 (IntAct/BioGRID) [PMID 23275563]; RAPGEF4 (IntAct/BioGRID/HPRD) [PMID 16713569, 32814053]; RAPSN (IntAct) [PMID 32814053]; RBBP4 (IntAct) [PMID 32814053]; RBCK1 (IntAct) [PMID 32814053]; RBFOX1 (IntAct/BioGRID/HPRD) [PMID 16713569, 32814053]; RBFOX2 (IntAct/BioGRID/HPRD) [PMID 16713569, 23275563, 25416956, 32296183].
ATXN1 interacts with RBM17 (IntAct/DIP) [PMID 18337722]; RBM26 (IntAct/BioGRID) [PMID 23275563]; RBM6 (HPRD) [PMID 16713569]; RBPJ (IntAct) [PMID 21475249]; RBPMS (IntAct/BioGRID/HPRD) [PMID 16713569, 25416956, 32296183, 32814053]; RCC1L (IntAct/BioGRID) [PMID 23275563]; RCN1 (IntAct/BioGRID/HPRD) [PMID 16713569, 32814053]; REL (IntAct/BioGRID) [PMID 25416956, 32296183]; RHEBL1 (IntAct) [PMID 32814053]; RHOXF2 (IntAct/BioGRID/HPRD) [PMID 16713569, 32814053]; RMND5A (IntAct) [PMID 32814053]; RNF111 (IntAct) [PMID 32814053]; RNF112 (IntAct) [PMID 32814053]; RNF139 (IntAct) [PMID 32814053]; RNF183 (IntAct) [PMID 32814053]; RNF2 (IntAct) [PMID 32814053]; RNF31 (IntAct/BioGRID/HPRD) [PMID 16713569, 32814053]; RNF38 (IntAct) [PMID 32814053]; RNF4 (BioGRID) [PMID 24882209]; RNH1 (IntAct/BioGRID) [PMID 25959826]; RORA (HPRD) [PMID 17110330]; RPL10 (IntAct) [PMID 32814053]; RPL15 (IntAct) [PMID 32814053]; RPL18 (IntAct) [PMID 32814053]; RPL19 (IntAct) [PMID 32814053].
ATXN1 interacts with RPL22 (IntAct) [PMID 32814053]; RPP14 (HPRD) [PMID 16713569]; RPS19 (IntAct) [PMID 32814053]; RPS5 (IntAct) [PMID 32814053]; RYBP (IntAct) [PMID 32814053]; S100P (BioGRID) [PMID 33961781]; SAMD3 (IntAct) [PMID 32814053]; SAR1A (IntAct/BioGRID/HPRD) [PMID 16713569, 32814053]; SDCBP (IntAct) [PMID 32814053]; SEMA4G (IntAct/BioGRID) [PMID 23275563]; SERPINH1 (IntAct) [PMID 32814053]; SETD2 (IntAct/BioGRID) [PMID 16713569]; SETD6 (IntAct/BioGRID) [PMID 23414517]; SF1 (IntAct/BioGRID) [PMID 23275563, 25959826, 32814053]; SF3A3 (IntAct) [PMID 32814053]; SF3B3 (IntAct) [PMID 32814053]; SF3B4 (HPRD) [PMID 16713569]; SFN (IntAct/BioGRID) [PMID 36931259]; SGMS1 (IntAct/BioGRID/HPRD) [PMID 16713569]; SGSM1 (IntAct) [PMID 32814053]; SIAH1 (IntAct) [PMID 32814053]; SIX5 (IntAct/BioGRID/HPRD) [PMID 16713569]; SKIC8 (IntAct) [PMID 32814053]; SKP1 (IntAct/BioGRID) [PMID 25959826, 32814053]; SLC17A4 (HPRD) [PMID 16713569].
ATXN1 interacts with SLC25A51 (IntAct/BioGRID) [PMID 23275563]; SLC27A4 (HPRD) [PMID 16713569]; SLC4A2 (IntAct/BioGRID) [PMID 23275563]; SLC51A (IntAct/BioGRID/HPRD) [PMID 16713569, 32814053]; SLC6A13 (IntAct/BioGRID) [PMID 23275563, 32814053]; SMARCC2 (IntAct/BioGRID/HPRD) [PMID 16713569]; SMARCD1 (IntAct) [PMID 32814053]; SNAP29 (IntAct) [PMID 32814053]; SNCA (IntAct/BioGRID) [PMID 25959826]; SNRNP40 (IntAct) [PMID 32814053]; SNRPB (IntAct) [PMID 32814053]; SNRPD2 (IntAct) [PMID 32814053]; SNRPD3 (IntAct) [PMID 32814053]; SORCS3 (IntAct/BioGRID) [PMID 32296183]; SOX14 (IntAct) [PMID 32814053]; SOX2 (IntAct/BioGRID) [PMID 35140242]; SOX3 (IntAct/BioGRID) [PMID 32296183]; SP100 (BioGRID) [PMID 29852174]; SP7 (IntAct/BioGRID) [PMID 35140242]; SPAG8 (IntAct) [PMID 32814053]; SPATA2L (IntAct) [PMID 32814053]; SPCS3 (IntAct/BioGRID) [PMID 25959826, 32814053]; SPEN (IntAct/BioGRID/HPRD) [PMID 16713569]; SQSTM1 (IntAct/BioGRID) [PMID 25959826, 32814053]; SREBF1 (IntAct/BioGRID/HPRD) [PMID 16713569, 32814053].
ATXN1 interacts with SREBF2 (IntAct/BioGRID) [PMID 20936779]; ST6GALNAC6 (IntAct/BioGRID/HPRD) [PMID 16713569, 32814053]; STAC2 (IntAct/BioGRID/HPRD) [PMID 16713569, 32814053]; STAM2 (IntAct/BioGRID) [PMID 23275563, 32814053]; STAMBP (IntAct) [PMID 32814053]; STUB1 (BioGRID) [PMID 16831871, 17127076]; STYXL1 (BioGRID) [PMID 29852174]; SUGP2 (IntAct/BioGRID) [PMID 16713569]; SUMO1 (BioGRID) [PMID 21308649]; SUMO2 (IntAct/BioGRID) [PMID 25959826]; SUMO3 (IntAct) [PMID 32814053]; SUPT20H (IntAct/BioGRID) [PMID 16713569, 32814053]; SV2A (IntAct/BioGRID) [PMID 23275563]; SYBU (IntAct/BioGRID/HPRD) [PMID 16713569, 32296183, 32814053]; SYNE1 (BioGRID) [PMID 25959826]; SYNE2 (IntAct/BioGRID) [PMID 25959826]; TBC1D5 (IntAct/BioGRID) [PMID 16713569]; TBC1D9B (IntAct/BioGRID) [PMID 25959826]; TBL1XR1 (IntAct/BioGRID) [PMID 25959826, 32814053]; TBR1 (IntAct/BioGRID) [PMID 32814053, 35140242]; TBX15 (IntAct/BioGRID) [PMID 25416956]; TBX22 (IntAct) [PMID 32814053]; TBXT (IntAct/BioGRID) [PMID 35140242]; TCAP (IntAct/BioGRID/HPRD) [PMID 16713569, 23414517, 32814053]; TCEANC (IntAct/BioGRID) [PMID 16713569, 32814053].
ATXN1 interacts with TCTA (IntAct/BioGRID) [PMID 23275563]; TDP2 (IntAct/BioGRID) [PMID 23275563]; TEAD1 (IntAct/BioGRID) [PMID 32814053, 35140242]; TENT5A (IntAct/BioGRID/HPRD) [PMID 16713569, 23275563, 32814053]; TENT5B (IntAct/BioGRID/HPRD) [PMID 16713569, 23275563, 32296183, 32814053]; TERF2 (IntAct) [PMID 32814053]; TGFBR2 (IntAct) [PMID 32814053]; TIMM44 (HPRD) [PMID 16713569]; TLE3 (BioGRID) [PMID 37689310]; TLE4 (IntAct/BioGRID) [PMID 25959826]; TLE5 (IntAct) [PMID 32814053]; TMEM30A (IntAct) [PMID 32814053]; TMUB2 (IntAct) [PMID 32814053]; TMX2 (IntAct/BioGRID) [PMID 23275563]; TNFAIP1 (IntAct) [PMID 32814053]; TOLLIP (IntAct/BioGRID/HPRD) [PMID 16713569, 32814053]; TOMM20 (IntAct/BioGRID) [PMID 23275563]; TOX4 (IntAct/BioGRID/HPRD) [PMID 16713569, 32814053]; TP53I11 (IntAct/BioGRID) [PMID 23275563]; TPM3 (IntAct/BioGRID) [PMID 25959826, 32814053]; TPRX1 (IntAct/BioGRID) [PMID 32296183]; TRAF2 (IntAct/BioGRID/HPRD) [PMID 16713569, 25416956, 32296183, 32814053]; TRIM23 (IntAct) [PMID 32814053]; TRIM32 (IntAct/BioGRID/HPRD) [PMID 16713569, 32814053]; TRIM37 (BioGRID) [PMID 32908313].
ATXN1 interacts with TRIM38 (IntAct/BioGRID) [PMID 23275563, 32814053]; TRIM69 (IntAct) [PMID 32814053]; TRIM74 (IntAct) [PMID 32814053]; TRIM9 (IntAct) [PMID 32814053]; TRIP6 (IntAct/BioGRID/HPRD) [PMID 16713569, 32814053]; TSC1 (IntAct/BioGRID) [PMID 23275563, 32296183]; TTC19 (IntAct/BioGRID/HPRD) [PMID 16713569, 32814053]; TWIST2 (IntAct) [PMID 32814053]; U2AF1 (IntAct/BioGRID) [PMID 25959826, 32814053]; U2AF2 (IntAct/BioGRID/HPRD) [PMID 16713569, 25959826]; UBAC1 (IntAct) [PMID 32814053]; UBAP2L (IntAct/BioGRID/HPRD) [PMID 16713569]; UBC (BioGRID) [PMID 25959826]; UBE2E1 (BioGRID) [PMID 18439907, 25641559]; UBE2E3 (IntAct/BioGRID/HPRD) [PMID 16713569, 32814053]; UBE2I (IntAct/BioGRID/HPRD) [PMID 16713569, 32814053]; UBE2V1 (IntAct) [PMID 32814053]; UBOX5 (IntAct) [PMID 32814053]; UBQLN1 (IntAct/BioGRID) [PMID 25959826]; UBQLN2 (IntAct/BioGRID) [PMID 25959826]; UBQLN4 (IntAct/BioGRID/HPRD) [PMID 11001934, 16713569]; UBXN1 (IntAct/BioGRID) [PMID 25959826]; UHRF2 (IntAct/BioGRID) [PMID 23275563]; UNK (IntAct/BioGRID) [PMID 16713569]; USP2 (IntAct) [PMID 32814053].
ATXN1 interacts with USP30 (IntAct) [PMID 32814053]; USP46 (IntAct) [PMID 32814053]; USP54 (IntAct/BioGRID/HPRD) [PMID 16713569, 32296183, 32814053]; USP7 (BioGRID/HPRD) [PMID 12093161]; VCP (IntAct/BioGRID) [PMID 23652004, 32814053]; VIRMA (BioGRID) [PMID 29507755]; VPS4B (IntAct) [PMID 32814053]; VSNL1 (IntAct/BioGRID/HPRD) [PMID 16713569, 32814053]; VSTM2L (IntAct/BioGRID/HPRD) [PMID 16713569, 32814053]; VSX1 (IntAct/BioGRID) [PMID 35140242]; WARS2 (HPRD) [PMID 16713569]; WASHC2C (IntAct/BioGRID) [PMID 16713569]; WDFY3 (IntAct) [PMID 20417604]; WDR3 (HPRD) [PMID 16713569]; WDR83 (IntAct) [PMID 32814053]; WNK1 (IntAct/BioGRID) [PMID 16713569]; WNK2 (IntAct/BioGRID/HPRD) [PMID 16713569]; YWHAB (IntAct/BioGRID) [PMID 25959826, 32814053, 36931259]; YWHAE (IntAct/BioGRID/HPRD) [PMID 12757707, 23275563, 25959826, 32814053, 35271311, 36931259]; YWHAG (IntAct/BioGRID) [PMID 25959826, 28514442, 33961781, 36931259]; YWHAH (IntAct/BioGRID) [PMID 25959826, 28514442, 32814053, 33961781, 36931259]; YWHAQ (IntAct/BioGRID) [PMID 25959826, 32814053, 36931259]; YWHAZ (IntAct/BioGRID/HPRD) [PMID 12757707, 20037628, 25959826, 32814053, 35271311, 36931259]; YY1AP1 (IntAct/BioGRID/HPRD) [PMID 16713569, 32814053]; ZBTB32 (IntAct/BioGRID/HPRD) [PMID 16713569, 32296183].
ATXN1 interacts with ZBTB43 (IntAct) [PMID 32814053]; ZC3H10 (IntAct/BioGRID/HPRD) [PMID 16713569, 23275563, 32814053]; ZC3H7B (IntAct/BioGRID/HPRD) [PMID 16713569]; ZC3HC1 (IntAct) [PMID 32814053]; ZCCHC13 (IntAct/BioGRID) [PMID 16713569]; ZHX1 (IntAct/BioGRID) [PMID 12659632, 16713569, 32814053]; ZHX2 (IntAct/BioGRID/HPRD) [PMID 16713569]; ZHX3 (IntAct/BioGRID) [PMID 16713569, 32814053]; ZMAT2 (IntAct) [PMID 32814053]; ZMYM6 (IntAct) [PMID 32814053]; ZNF207 (BioGRID) [PMID 25959826]; ZNF276 (IntAct/BioGRID/HPRD) [PMID 16713569, 32814053]; ZNF366 (IntAct) [PMID 32814053]; ZNF488 (IntAct/BioGRID/HPRD) [PMID 16713569, 32296183, 32814053]; ZNF557 (IntAct) [PMID 32814053]; ZNF609 (IntAct/BioGRID/HPRD) [PMID 16713569]; ZNF804A (IntAct/BioGRID/HPRD) [PMID 16713569]; ZSCAN1 (IntAct/BioGRID) [PMID 23275563, 32814053]; ZSWIM8 (IntAct/BioGRID/HPRD) [PMID 16713569]; ZXDC (IntAct/BioGRID) [PMID 23275563, 32814053]; ZYX (IntAct/BioGRID/HPRD) [PMID 16713569].
ATXN1 is in a complex with CIC (CORUM) [PMID 23512657].